Set: Optic atrophy 2
Species: Homo sapiens
Database: Enrichr library Rare Diseases AutoRIF Gene Lists
Set type: genes associated with a disease
Resource: https://amp.pharm.mssm.edu/geneshot/

Genes (118):
CASP3, CRX, PIP, ECD, NGF, COIL, PLA2G6, ANTXR1, POLE, PVR, RHO, POLR3B, MAP1LC3B, NRF1, WFS1, VEGFA, TNF, GDAP1, CYP1B1, AAAS, MFN2, RPE, MT-ND4, PANK2, ABO,
MME, EIF2B3, MTRFR, ASL, BCL2, MGA, POMC, EIF2B4, PRKN, AIPL1, NF1, MTR, KIF1A, CBLIF, POLR3A, VIP, ABCA4, BAX, CA2, POLG, BDNF, SOD2, EIF2B5, RPGRIP1, ERG,
AXL, PAX6, RAB3GAP1, CIC, TERT, MFN1, PAX2, RAB18, REN, PPARGC1A, CD4, C2, STAR, MT-ND1, APP, HP, OMA1, MOG, OPA3, TIMM8A, ACO2, GPI, DDIT3, BAD, NBAS,
PTEN, GCK, HBA1, PINK1, MT-ND6, ATP1A3, SURF1, F2, SIRT1, C6, OPA1, NR2F1, HLA-DRB1, RAB3GAP2, CRB1, PARL, CISD2, SLC52A2, SLC25A46, AQP4, STH, FIS1, NUCLEOLIN, GAA, MMACHC,
C3, SQSTM1, NRL, GAL, BNIP3, MFF, DNM1L, PALM, GUCY2D, PGC, GFAP, TFAM, CBLC, CASK, SRI, PAH, RPE65, GAN
